# endoplasmic reticulum-plasma membrane adaptor activity

Organism: Aspergillus nidulans FGSC A4
Source: Gene Ontology annotations
Aspect: molecular function
Evidence codes: IEA electronic annotation

The binding activity of a molecule that brings together a plasma membrane with an endoplasmic reticulum membrane, via membrane lipid binding, to establish membrane contact sites and mediate exchange and communication.

Genes annotated directly (1):
- ANIA_04406 (putative integral ER membrane protein Scs2): enables, IEA

Identifier: GO:0160214
Parent terms: is a membrane-membrane adaptor activity
